GO term: DNA repair
Species: Candida albicans SC5314
Database: Gene Ontology annotations
Description: The process of restoring DNA after damage. Genomes are subject to damage by chemical and physical agents in the environment (e.g. UV and ionizing radiations, chemical mutagens, fungal and bacterial toxins, etc.) and by free radicals or alkylating agents endogenously generated in metabolism. DNA is also damaged because of errors during its replication. A variety of different DNA repair pathways have been reported that include direct reversal, base excision repair, nucleotide excision repair, photoreactivation, bypass, double-strand break repair pathway, and mismatch repair pathway.
Identifier: GO:0006281
Parent terms: is a DNA metabolic process; is a DNA damage response
Child terms with annotated genes: single strand break repair (3); recombinational repair (42); DNA synthesis involved in DNA repair (6); base-excision repair (13); nucleotide-excision repair (29); pyrimidine dimer repair (1); mismatch repair (13); double-strand break repair (57); DNA alkylation repair (1); interstrand cross-link repair (12); mitochondrial DNA repair (2); DNA replication proofreading (2); UV-damage excision repair (14); protein-DNA covalent cross-linking repair (1)
Aspect: biological process
Evidence codes: IBA biological aspect of ancestor; IEA electronic annotation; IMP mutant phenotype; ISS sequence or structural similarity

Genes annotated directly (11):
- DPB2 (DNA polymerase epsilon noncatalytic subunit): acts upstream of or within, ISS PMID:10953084
- HAT1 (histone acetyltransferase catalytic subunit): acts upstream of or within, IMP PMID:23075292
- HOF1 (formin-binding protein): acts upstream of or within, IMP PMID:31940254
- MRE11 (MRX complex nuclease subunit): acts upstream of or within, IMP PMID:17965250
- POL32 (DNA polymerase delta subunit): acts upstream of or within, IMP PMID:36601868
- RAD32 (DNA-directed DNA polymerase eta): acts upstream of or within, IMP PMID:29907984; IEA
- RAD50 (MRX complex DNA-binding subunit): acts upstream of or within, IMP PMID:17965250; IEA
- RAD52 (recombinase): acts upstream of or within, IMP PMID:17965250
- REV1: acts upstream of or within, IMP PMID:40671667; IEA
- RFA3: acts upstream of or within, IMP PMID:39126650; IEA
- SEF1 (Sef1p): acts upstream of or within, IMP PMID:38980069

Genes annotated directly: acts upstream of or within, IEA (21):
- ADAEC (Adaecp)
- APN2 (DNA-(apurinic or apyrimidinic site) lyase)
- CAALFM_C201490CA (TFIIH/NER complex subunit)
- CAALFM_C208420WA (DNA-3-methyladenine glycosylase II)
- CAALFM_C208950WA (uncharacterized protein)
- CAALFM_C300830CA (DNA ligase (ATP))
- CAALFM_C400460CA (translocase)
- CAALFM_C407010CA (methylated-DNA--protein-cysteine methyltransferase)
- CAALFM_C504790CA (uncharacterized protein)
- CAALFM_CR00060CA (uncharacterized protein)
- CAALFM_CR10180WA (uncharacterized protein)
- ESC4 (Esc4p)
- LIG4 (DNA ligase (ATP))
- PIF1 (DNA helicase)
- POL1 (DNA-directed DNA polymerase alpha catalytic subunit)
- POL2 (DNA polymerase epsilon catalytic subunit)
- PRP19
- RAD10 (Rad10p)
- SGS1 (ATP-dependent DNA helicase)
- SLX4
- UBC9

Genes annotated directly: acts upstream of or within, IEA | involved in, IBA (4):
DDC1, CAALFM_CR10000CA, CAALFM_C402700WA, MEC1

Genes annotated directly: involved in, IBA (21):
- CAALFM_C106630WA (chromatin-binding protein)
- CAALFM_C200350WA (DNA helicase)
- CAALFM_C209480WA (uncharacterized protein)
- CAALFM_C301790CA (uncharacterized protein)
- CAALFM_C304740CA (DNA topoisomerase 3)
- CAALFM_C400030CA (uncharacterized protein)
- CAALFM_C400800WA (Smc5-Smc6 complex subunit)
- CAALFM_C403170WA (Smc5-Smc6 complex subunit)
- CAALFM_C404120CA (TFIIH/NER complex subunit)
- CAALFM_C503030WA (uncharacterized protein)
- DOT1 (histone methyltransferase)
- INO80
- RAD6 (E2 ubiquitin-conjugating protein)
- RFC2 (replication factor C subunit 2)
- RFC3 (replication factor C subunit 3)
- RFC4 (replication factor C subunit 4)
- RFC5 (replication factor C subunit 5)
- TFB3 (TFIIH/NER complex subunit)
- VID21 (Vid21p)
- WSS1
- YBL053 (Ybl053p)

Further genes annotated to more specific terms (94):
RFC1 ISC1 MSH3 CAALFM_C103260WA CAALFM_C106120CA CAALFM_C202290CA CAALFM_C500230CA CAALFM_C306530WA CAALFM_CR04120CA DLH1 CAALFM_C102390WA MEC3 MCD1 MLH3 APN1 HYS2 PPH3 RAD23 CAS1 MCM6 AMN1 RNH35 CAALFM_C107980CA FPG1 MPH1
RAD14 REV3 SEM1 CAALFM_C403680CA RAD16 CAALFM_C306400CA RFA1 CAALFM_C103270WA CAALFM_C600540WA CDC54 RAD59 MCM2 CDC46 CAALFM_CR03340CA RAD51 EXO1 CDC47 CAALFM_C600640CA CAALFM_C114050CA RAD57 MSH2 SMC5 CAALFM_C407220CA UBC13 PSO2
CAALFM_CR03590CA RAD7 PSF2 FUN30 SPO11 DEM1 HMI1 RAD4 CAALFM_CR01790CA CAALFM_CR04560CA POL3 CAALFM_C107610CA RAD1 MSH6 MCM3 RAD2 SMC6 PMS1 CAALFM_C305010CA NTG1 MLH1 RAD54 CAALFM_CR05560WA ARP8 MMS21
CAALFM_C302770CA YKU80 OGG1 CAALFM_CR03440WA MGM101 CAALFM_C207200WA CAALFM_C700590WA CAALFM_C208740WA RFA2 TEL1 POL30 CAALFM_C600770CA CAALFM_C112830CA CAALFM_C107280CA SLD5 CAALFM_CR07910CA RDH54 CDC45 RAD18
